parallel fiber to Purkinje cell synapse
Bos taurus, Gene Ontology annotations

An excitatory synapse formed by the parallel fibers of granule cells synapsing onto the dendrites of Purkinje cells.

Identifier: GO:0098688
Parent terms: is a excitatory synapse
Aspect: cellular component
Evidence codes: IEA electronic annotation; ISS sequence or structural similarity

Genes annotated directly (1):
- CALB2 (calbindin 2): is active in, IEA; ISS

Genes annotated directly: is active in, IEA (10):
CADM3 CBLN1 CNTN6 GRID2 KCNJ3 KCNJ9 PPFIA4 SUSD4 TMEM240 UNC13C
